# extrinsic apoptotic signaling pathway in absence of ligand

Organism: Canis lupus familiaris
Source: Gene Ontology annotations
Aspect: biological process
Evidence codes: IBA biological aspect of ancestor; IEA electronic annotation; ISS sequence or structural similarity

The series of molecular signals in which a signal is conveyed from the cell surface to trigger the apoptotic death of a cell. The pathway starts with withdrawal of a ligand from a cell surface receptor, and ends when the execution phase of apoptosis is triggered.

Genes annotated directly (1):
- MCL1 (MCL1 apoptosis regulator, BCL2 family member): involved in, IBA; IEA; ISS

Genes annotated directly: involved in, IEA (8):
BAK1, BAX, BCL2L1, ERBB3, FAS, GSK3A, GSK3B, ITGAV

Genes annotated directly: involved in, IBA; IEA (4):
- BOK (BCL2 family apoptosis regulator BOK)
- BCL2A1 (BCL2 related protein A1)
- BCL2L2 (BCL2 like 2)
- BCL2 (BCL2 apoptosis regulator)

Identifier: GO:0097192
Synonyms: extrinsic apoptotic signalling pathway in absence of ligand
Parent terms: is a signal transduction in absence of ligand; is a extrinsic apoptotic signaling pathway
